gga-miR-12256-5p
Gallus gallus, miRDB v6.0

Method: targets predicted by MirTarget, scored from 50 to 100; a score above 80 is most likely real

Predicted targets, score 80 to 90 (25):
ADGRB1 ANP32A ARHGDIA ARID3C CLSPN CRHR2 DAGLA EFNB1 ENPP6 GNG2 HMGA1 HOXC13 IK LOC100859615 LOC422993 LOC770617 MKNK2 PRELP RASL10B SERPINH1 SESN2 SLC16A6 STOML1 TFAP2B TRIM3

Predicted targets, score 90 to 100 (7):
SLC6A17, PNKD, DIRAS1, SRC, MESP2, DGKG, RHOG

Transcript models since retired from RefSeq, score 80 or more (23):
- XM_003643207
- XM_004940072
- XM_015274250
- XM_015280412
- XM_015280413
- XM_015280966
- XM_015280967
- XM_015281046
- XM_015283221
- XM_015283222
- XM_015283223
- XM_015283224
- XM_015283225
- XM_015283226
- XM_015283228
- XM_015292642
- XM_015295038
- XM_015295039
- XM_015295043
- XM_015296347
- XM_015297698
- XM_015300315
- XM_415687
